Organism: Sus scrofa
Source: Gene Ontology annotations
Aspect: biological process
Evidence codes: IEA electronic annotation

Genes annotated directly (1):
- MEGF10 (multiple EGF like domains 10): involved in, IEA

GO term: skeletal muscle satellite cell proliferation
The multiplication or reproduction of satellite cells, resulting in the expansion of the cell population. Satellite cells are quiescent cells that are located between the basal lamina and the plasmalemma of the muscle fiber, which are the main contributors to postnatal muscle growth. In adult muscle, satellite cells become activated to divide and differentiate in response to muscle damage.
Identifier: GO:0014841
Parent terms: is a skeletal muscle cell proliferation
